Organism: Macaca mulatta
Source: Gene Ontology annotations
Aspect: biological process
Evidence codes: IBA biological aspect of ancestor; IEA electronic annotation

Genes annotated directly (4):
- CCP110 (centriolar coiled-coil protein 110): involved in, IBA; IEA
- DZIP1 (DAZ interacting zinc finger protein 1): involved in, IEA
- FOXJ1 (forkhead box J1): involved in, IEA
- RTTN (rotatin): involved in, IBA

GO term: ciliary basal body organization
A process that is carried out at the cellular level which results in the assembly, arrangement of constituent parts, or disassembly of a ciliary basal body, a short cylindrical array of microtubules and associated proteins found at the base of a eukaryotic cilium (also called flagellum).
Identifier: GO:0032053
Parent terms: is a microtubule organizing center organization; is a cilium organization
